uroporphyrinogen III biosynthetic process
Canis lupus familiaris, Gene Ontology annotations

The chemical reactions and pathways resulting in the formation of uroporphyrinogen III.

Identifier: GO:0006780
Synonyms: uroporphyrinogen III anabolism; uroporphyrinogen III biosynthesis; uroporphyrinogen III formation; uroporphyrinogen III synthesis
Parent terms: is a porphyrin-containing compound biosynthetic process; is a carboxylic acid biosynthetic process; is a uroporphyrinogen III metabolic process
Aspect: biological process
Evidence codes: IEA electronic annotation

Genes annotated directly (1):
- UROS (uroporphyrinogen III synthase): involved in, IEA
